pyridoxal kinase activity
Dictyostelium discoideum, Gene Ontology annotations

Catalysis of the reaction: ATP + pyridoxal = ADP + pyridoxal 5'-phosphate.

Identifier: GO:0008478
Parent terms: is a kinase activity; is a phosphotransferase activity, alcohol group as acceptor
Aspect: molecular function
Evidence codes: IBA biological aspect of ancestor; IDA direct assay; IEA electronic annotation; IGI genetic interaction

Genes annotated directly (1):
- pykA (pyridoxal kinase): enables, IDA PMID:10930737; IGI with UniProtKB:O00764 PMID:10930737; IEA; IBA
